# Arixtra

Organism: Homo sapiens
Source: DSigDB
Evidence: approved drug, PubChem bioassay activity

Targets (1):
- SERPINC1 (serpin family C member 1)
